Organism: Rattus norvegicus
Source: miEAA, GO Annotations indirect mature

microRNAs (6):
- rno-miR-138-5p
- rno-miR-140-5p
- rno-miR-200a-3p
- rno-miR-34a-5p
- rno-miR-93-5p
- rno-miR-9a-5p

microRNA set: positive regulation of macrophage apoptotic process (GO:2000111)
